SATB1 (SATB homeobox 1)
Homo sapiens, ChEA3 tissue library, colon

Content: genes co-expressed with the factor in samples of this tissue

Co-expressed genes (300):
CELF2, PIK3IP1, ARHGEF6, DOCK11, NCKAP1L, DOCK2, CYLD, PRKCB, PNRC1, IKZF1, TXNIP, STAT5A, FNBP1, AKNA, DOCK8, DPYD, SSH2, RBL2, PIK3R5, HACD4, AC013264.1, DOCK10, IL10RA, FYB1, LYST,
ZEB2, FGD2, GNG2, GSAP, PTPRC, CCR7, MBP, HECA, GPR132, GOLGA8N, ITPKB, STAT5B, MARF1, LDLRAD4, SFMBT2, IPCEF1, PTPN22, GPRIN3, WIPF1, CD40LG, ITGA4, CD48, EZH1, SH3BGRL, CLEC2D,
PLXDC2, SAMHD1, ABCA1, SLC12A6, GPR171, ZMAT1, ST8SIA4, PBXIP1, CYBB, RGS2, RASSF3, PIK3CG, ETV6, IRF2, BCL2, YPEL5, RASSF5, MOB3A, BICRAL, CBX7, CD300LB, STK17B, PCMTD1, P2RY8, CERKL,
LCP1, AGO4, GPRASP1, CLEC7A, PARVG, CD4, ADA2, SEPTIN6, HBP1, MAP4K1, EVI2B, IL6R, CXorf65, PLEKHA2, PLCB2, CCR5, LAPTM5, ITSN2, TSPOAP1, FGL2, EVI2A, ITK, GBP2, CCDC69, NLRC3,
NCOA1, TLE4, SEMA4D, FCMR, AKAP13, CD53, INPP5D, ARHGDIB, KDM6B, UCP2, PDE7A, FOXO1, ITPR1, GAS7, DAPK1, GAB3, PHF21A, BTLA, RCSD1, ATXN7, ZBTB18, HCLS1, C9orf72, BCL11A, VAV1,
HLA-DRB4, KAT2B, KLF12, LRRK2, LCP2, PRDM2, DENND3, GAB2, SASH3, EVL, PTK2B, NIBAN1, TRAF3IP3, NLRP1, CXCR4, GRK3, SIGLEC10, MTSS1, LILRA1, JAML, TET2, NFATC2, CALCOCO1, CIITA, LY86,
BCL11B, PLXNC1, IGSF6, CLEC17A, THEMIS2, SETBP1, RUNX3, TRAT1, SLC8A1, BTN3A1, SP110, CREBBP, CD72, CYRIA, ZNF671, PSD4, BTG1, HLA-DMB, MARCHF8, HLA-DRA, VPS39, AOAH, ITGAL, ZNF862, CTSS,
ANTXR2, LAT2, IL16, NME8, RCOR3, ARHGAP30, DAPP1, ZNF652, TESPA1, KMT2E, HVCN1, PYHIN1, RIN3, GIT2, CDH23, SIGLEC14, SNX29, HLA-DPB1, PIK3R1, MYLIP, BTK, ELMO1, MYO1G, AMY2B, TLR2,
MAN1C1, CMTM5, TLR7, ITGB7, PLEKHO1, FCGR2B, BTN3A3, RGS18, CDC42SE1, LPXN, SUSD6, HLA-DOA, IRF8, RP11-848G14.5, ITGAX, TRAC, MS4A14, C5AR1, CD37, BCL6, LILRB1, RASGRP2, IL7R, PSTPIP1, MAP3K1,
RIPOR2, BIN2, STAT4, GIMAP7, EIF4E3, TRBC1, HLA-E, TRDV1, CREB5, ZNF641, TMEM71, LSP1, HLA-DMA, TLR6, HIPK1, MTMR3, NR3C1, ABCD2, TASL, SLAMF6, C16orf54, ZNF331, ITGAM, VSIR, CCNDBP1,
APBB1IP, CD86, CD6, TRIM22, ARHGAP25, SLC46A2, MAU2, SLA, GPCPD1, GIMAP2, PREX1, MPEG1, DUSP22, SIGLEC9, ALOX5, GPR18, MAL, RASSF2, CD96, IRAK4, CD84, CD3G, TRAF5, KLHL6, PIK3CD,
FMNL1, DGKA, PDE3B, HLA-DRB1, ENTPD1, DENND4A, TRBC2, MS4A6A, PPP1R12B, ACAP1, TAGAP, LILRB2, SLC15A3, LY9, SNX20, RNF38, CLK1, WAS, LPAR6, JAK3, CREBRF, P2RY13, NFKB1, JAZF1, GPSM3
